Organism: Homo sapiens
Source: Enrichr library Rare Diseases AutoRIF ARCHS4 Predictions
Set type: genes associated with a disease
Resource: https://amp.pharm.mssm.edu/geneshot/

Genes (200):
ABCA7, ABTB1, ACSL1, ADAM8, ADCY7, ADGRE2, ADGRE5, ADORA2A, ALOX5, ANXA11, AOAH, AP5B1, APBB1IP, APOBR, AQP9, ARAP1, ARHGAP25, ARHGAP27, ARHGAP30, ARHGAP4, ARHGAP45, ARRB2, ATG16L2, BCL3, C5AR1,
CCR1, CD14, CD300LB, CD4, CD68, CEACAM3, CEBPB, CFP, CHST15, CLEC4E, CORO1A, COTL1, CSF2RB, CTDSP1, CTSS, CTSZ, CYBA, CYBB, CYTH1, CYTH4, DOCK2, DOK3, DPEP2, EFHD2, EHBP1L1,
EHD1, ELF4, ELL, EMILIN2, EVI2B, FCGRT, FERMT3, FGR, FMNL1, FPR1, FPR2, GAK, GBP2, GLT1D1, GMIP, GNAI2, GPSM3, GRK2, GRK6, GRN, HCK, HCLS1, HK3, HLA-A, HLA-C,
HLA-E, HRH2, IFNGR2, IKBKG, IL10RA, IL17RA, IL6R, IRF1, ITGAM, ITGAX, LAPTM5, LCP1, LGALS9, LILRA1, LILRA2, LILRA6, LILRB2, LILRB3, LITAF, LRCH4, LRRC25, LSP1, LYN, MAN2B1, MAP2K3,
MAP3K3, MGAT1, MPEG1, MYD88, MYO1F, MYO1G, MYO9B, NADK, NBEAL2, NCF1, NCF1B, NCF1C, NCF2, NCF4, NFAM1, NFKB2, NINJ1, NOD2, NPL, OAZ1, OGFR, OGFRL1, OSCAR, P2RY13, PARP10,
PARVG, PIK3R5, PILRA, PLBD1, PLCB2, PLEKHO2, PPM1M, PPP1R18, PRKCD, PSAP, PTAFR, PTPN6, R3HDM4, RAB35, RASSF5, RELB, RELT, RHOG, RIN3, RNF149, RNF166, RNF19B, RPS6KA1, RXRA, SBNO2,
SECTM1, SELPLG, SH3BP1, SHKBP1, SIGLEC14, SIGLEC5, SIGLEC9, SIPA1, SIRPA, SIRPB1, SIRPB2, SLC12A9, SLC15A3, SLC43A2, SMAP2, SPI1, SQOR, STAT6, STK40, STX11, STXBP2, SUN2, TAP1, TBXAS1, TCIRG1,
TFEB, THEMIS2, TICAM1, TLR2, TLR8, TMEM127, TNFAIP2, TNFRSF10C, TNFRSF14, TNFRSF1B, TNIP1, TOM1, TRAPPC14, TREM1, TRIM25, TYK2, TYMP, TYROBP, UNC13D, UNC93B1, VASP, VSIR, WAS, XPO6, ZDHHC18

Set: Kerion celsi
